Organism: Homo sapiens
Source: Harmonizome
Gene-disease associations curated from genetic association studies

leukemia virus type i: IL6
  disease cluster belonging to disease group immune (Genetic Association Database)
expired myocardial infarction: CD14
  disease cluster belonging to disease group cardiovascular (Genetic Association Database)
aneurysm, abdominal aortic: HMOX1, PLA2G7, SERPINE1
  disease cluster belonging to disease group cardiovascular (Genetic Association Database)
lymphoma, t-cell, cutaneous: IL6
graves disease; graves ophthalmopathy; hashimoto disease: CTLA4, TSHR
  disease cluster belonging to disease group immune (Genetic Association Database)
diabetes mellitus, type 2; diabetic nephropathies; renal insufficiency, chronic: DRD1
  disease cluster belonging to disease group metabolic (Genetic Association Database)
alveolar bone loss; gram-negative bacterial infections; periodontitis: IL12RB2
  disease cluster belonging to disease group infection (Genetic Association Database)
precursor cell lymphoblastic leukemia-lymphoma; thrombophilia: F2, F5
  disease cluster belonging to disease group cancer (Genetic Association Database)
atherosclerosis, carotid coronary artery calcium, intimal medial thickness: LTC4S
  disease cluster belonging to disease group cardiovascular (Genetic Association Database)
edema; protein-energy malnutrition: GSTP1, GSTT1
  disease cluster belonging to disease group unknown (Genetic Association Database)
apoplexy; hypertension; myocardial infarction; stroke: AGT, F13A1, F8
  disease cluster belonging to disease group cardiovascular (Genetic Association Database)
diabetes mellitus, type 1; diabetic neuropathies: PARP1
  disease cluster belonging to disease group immune (Genetic Association Database)
total and low-density lipoprotein cholesterol: HFE
  disease cluster belonging to disease group metabolic (Genetic Association Database)
colorectal cancer; endometrial cancer: MLH1, MSH2, MSH6
  disease cluster belonging to disease group cancer (Genetic Association Database)
anoxia; hypercapnia; hypertension, pulmonary; pulmonary disease, chronic obstructive: EPHX1, GSTP1, SERPINE2, SFTPB, TGFB1
  disease cluster belonging to disease group cardiovascular (Genetic Association Database)
beta-cell function; insulin: APOA5
  disease cluster belonging to disease group metabolic (Genetic Association Database)
neuroleptic malignant syndrome: CYP2D6, DRD2
carcinoma, hepatocellular; hepatitis b; liver cirrhosis; liver neoplasms: NFKB1, NFKBIA
  disease cluster belonging to disease group cancer (Genetic Association Database)
diabetes complications; pancreatic neoplasm; pancreatic neoplasms: CAT, GPX1, GSTA4, SOD2
  disease cluster belonging to disease group cancer (Genetic Association Database)
familial hypocalciuric hypercalcemia: CASR
  Familial hypocalciuric hypercalcemia (FHH) is a generally asymptomatic genetic disorder of phosphocalcic metabolism characterized by lifelong moderate hypercalcemia along with normo- or hypocalciuria and elevated plasma parathyroid hormone (PTH) concentration. (Orphanet Rare Disease Ontology, Orphanet_405)
lymphoma, large b-cell, diffuse; lymphoma, non-hodgkin: CYP1A1, CYP1A2, CYP1B1, ERCC2, GSTM1, GSTP1
  disease cluster belonging to disease group cancer (Genetic Association Database)
carcinoma; disease susceptibility; endometrial neoplasms: PPARG
  disease cluster belonging to disease group cancer (Genetic Association Database)
apoplexy; atherosclerosis; inflammation; stroke: IL1A, IL1B, IL1RN, IL6, LTA, TNF
  disease cluster belonging to disease group cardiovascular (Genetic Association Database)
acute coronary syndrome; recurrence: CYP2C19, CYP2C9, CYP3A4, CYP3A5
  disease cluster belonging to disease group cardiovascular (Genetic Association Database)
platelet alpha(2)beta(1), densities of: ITGA2
  disease cluster belonging to disease group hematological (Genetic Association Database)
cerebral infarction; intracranial embolism and thrombosis: LPL
  disease cluster belonging to disease group cardiovascular (Genetic Association Database)
hypolipoproteinemias; lipoprotein; deficiency: ABCA1
  disease cluster belonging to disease group metabolic (Genetic Association Database)
alpha 1-antitrypsin deficiency; liver diseases; pulmonary disease, chronic obstructive: SERPINE1
  disease cluster belonging to disease group unknown (Genetic Association Database)
adenocarcinoma; carcinoma, squamous cell; deglutition disorders; head and neck neoplasms; radiodermatitis: LIG4, RAD51, XRCC3, XRCC5, XRCC6
  disease cluster belonging to disease group cancer (Genetic Association Database)
serum low-density lipoprotein metabolism: ESR1
  disease cluster belonging to disease group other (Genetic Association Database)

Collection: GAD Gene-Disease Associations
